# MCM7 (minichromosome maintenance complex component 7) (part 2 of 2)

Organism: Homo sapiens
Source: TFLink, small- and large-scale evidence

Targets, continued:
MYCBPAP CCPG1 SPAG5 PALM REC114 GUSB SDC4 FLNA TRPV3 A1BG ADAT1 ZNF100 NPHP3 FBXL20 UBTD1 CTDNEP1 ATP10B SRSF10 HOXA13 SCAI PJA2 BOD1 HYAL3 COIL IRF2BP1
MOGAT2 CD96 ABHD14B VAT1 NDRG1 PSMD3 SPG21 SAV1 PER1 MOB1A FAM120A NDRG2 NAV2 LGALS7 SSTR2 PCGF2 MCCC2 DDX39B TMOD1 CDCA7L CYP26B1 MLLT6 FNBP4 ADA TXNDC16
TSC22D2 TMEM263 TARDBP TIMM17A SLC16A5 MOSPD3 PGS1 YEATS2 NMT1 GNL1 KLHDC4 MOCS2 HDAC10 KCNC1 DNAI4 ZDHHC7 DRC10 ZFHX2 EIF4A1 SIRT7 SLC35G1 TRIM26 MAN2A2 TRIM25 WDSUB1
DEFB118 PHLDB1 MVP CCDC18 KLK13 TMEM175 TERB1 CHST10 AKIP1 POP5 POMT1 LBR MTCH2 NCR2 FAM229B FOXO1 ACTR8 TLE2 PRPF38A CSNK1G2 SIGMAR1 LEUTX AFAP1L2 TFE3 EIF4H
LUC7L POGLUT3 GAS1 APLP2 SPRED1 PCNP TMEM150A LTV1 TRMU HP1BP3 CEP76 ACTL10 FBXO33 C7orf33 CDK5 CD7 DUS2 PGF ATP11B CFAP96 MTMR2 RGS20 MT1F CITED2 CHURC1
RABL6 KLHL27 FAM163B ZNF608 RPS9 NDFIP1 TAF1D EHD1 OXR1 ICE1 RACK1 TRAPPC14 ADAMTS9 RTBDN METAP1D SAMD12 ZBTB2 MYOM2 TRPT1 NSUN2 PTMS PEMT TTC28 CHRDL1 TPGS1
RRM2 DCST2 LDLR KNDC1 DDX3X TIGD3 DMGDH MEX3C RASGRP2 C2orf15 CEP250 BHLHE40 SHFL FAM78A NAP1L4 GGT6 SLC4A1 SS18 MSLN CEP72 ZNF335 DCAF17 KLK9 WDR45B NT5DC3
MMP17 NR1H4 PPP2R5E C11orf24 CHRDL2 CCDC124 VPS13D WEE1 MARCKS TMEM132E SLC36A3 MGAT5B RPL35A ARMC9 GLRX3 PTPRU ZFAT RSAD1 NLRP2 FKRP EEF1G RNF145 ARID3C TEDC1 RPL5
TMX2 OTX1 PTK2B CAMK1 LSR ATP1A2 CEP44 FADS1 TRMT44 APH1B DDX5 COL16A1 LARS1 SELE POMT2 CLDN2 GARNL3 GRIA1 GRIN3B HABP2 NFKBIB SH3D19 PYCR2 KDM2A ZNF423
CBLIF CELF2 CSNK2A2 RACGAP1 ZSCAN21 BAP18 UMAD1 KDM5C WNK4 LETM2 TMEM222 DCAF12 RNMT TAP1 SMARCAL1 GLI1 MARCHF3 ENTPD4 RILPL1 BOP1 ZNF41 TMEM186 RGS8 C20orf144 GLS
ESPN LGALS4 IGF1 PLEKHA8 SIN3B LIPA MPC2 COX6C DISP2 AKAP8L TGM4 MCOLN2 ZNF841 PTPN18 DUSP4 DENND1C IGDCC4 ELAVL4 NAB2 EXTL1 ZBTB7B ALDOA GTF2F1 GSDME UBP1
RPUSD3 RSF1 ADGRB1 CSF2 BATF2 STMND1 ZNF235 TUBGCP4 HBP1 ARPC5L RPF2 CLBA1 SPEM2 ARHGEF33 PTEN LCE1C DNMT3B CST4 FGF11 DCAF11 CEP57 PKP3 PLK1 AMDHD1 LAMB1
ABCA9 PTGIR ARHGAP5 ESM1 ARF1 MUC3A UQCRC2 EFNA1 MCCC1 DLGAP4 NKPD1 GRM7 GPR176 SLMAP LSM6 LDLRAD4 EFCAB10 LMNA PRB2 KATNB1 PPP1R1B RNF141 ZNF532 AGO2 KIF1A
MIDN DENND3 CEP152 ENTREP2 CHRM1 GCA TMEM54 USF3 CCDC181 TRIM15 DEDD2 RPRD1A FAM3D PDZRN3 CHDH LHFPL2 TBX1 PEX10 ESYT1 CCL28 KIF21A CPT1A SLC22A15 AARS2 RBM24
ZNF24 TMEM184B TMEM132A F11R AOC3 ELOF1 PRR5L RALGDS CCDC24 CD80 OR13J1 TSPAN31 ESR1 INPPL1 MTHFS AKAP8 CYP2B6 TPI1 SBNO2 RBM34 CYP2D7 GTF2IRD1 VPS13C ADCY7 PTGR2
C19orf44 KLHDC10 PPM1N C1orf216 SLC41A1 HLA-DPA1 B3GALNT2 MROH2B ABCC3 KLK3 EREG SCNM1 GLT8D2 WAS SNX15 WLS BBS2 ZNF575 PLCD3 RABGEF1 TMA16 NR4A1 PTGES3L ANKMY1 RPS17
PPP1R1C AFDN ACTR1B ZNF234 AP4B1 BRD8 GJC1 DEFB134 YY1AP1 SLC35E1 PRR5-ARHGAP8 PLXNB3 CERKL SIRAL2 PALMD ICAM5 E4F1 TRAJ40 PLA2G3 PCGF6 EIF3H CD86 CCDC25 CAPN8 MCRS1
TRAPPC9 NUDT14 VSIG10L UQCRH ING3 EDDM13 FOXP1 C16orf46 LY6G6D PCTP ZMYND11 SYNE1 UBE2F SEC23B SKP2 ADGRE5 TGFBI PATE4 ABHD6 DKKL1 DENND2B TTC23 RPS6KC1 RCVRN SPATS2L
NR3C1 MRPL30 SNX16 GPM6A SETD3 NEMP2 DNAH5 FAM76A IPO4 RRP15 CUZD1 DLGAP5 SLC1A4 ARHGDIA STOML1 ILKAP GAB1 ZSWIM8 COQ10B POU6F2 CFAP300 CYBC1 MICALL2 CDKL3 F2
ARRB2 PLOD1 MORN1 LRRN4 TTC7B EMC1 FAM170B PLXNC1 ADAMTS18 FIRRM GPR137C RPAP3 FAAH FTSJ1 GIT1 HADH TAF1C TMEM252 SNF8 THAP9 GNAL RARS1 THPO SCGB1A1 MAPK3
ATP2C2 CRIP2 CCL5 ISCU HRH1 CYB5D2 C8orf34 AANAT ZNF341 FBXL19 KIF17 THAP5 LTO1 CEP85L C2CD3 DPP9 MCEMP1 RNF10 EML1 GPC1 BRMS1 TRIM24 ELOA ZNF322 RPS3
TBC1D9B FAM174B PPRC1 FBXL7 ZNF836 CELF3 FASTK MOK TXNL4A OIP5 TAGLN2 CD79B CDC25B CGAS CCNL1 LIMS2 MXD3 NCAPG2 HPS1 TMEM161A VKORC1L1 NABP1 UBAC2 SLC39A1 FBRS
MICALL1 FRMD6 SAR1B GPR146 CLCF1 MUC17 HLCS TMIGD3 TAF9 TOGARAM2 EML5 PHAX ZNF197 RFLNA SIDT2 ETV7 IL2RB TM7SF3 PPFIBP2 ZC3H12D SOX2 PRAME TRAK1 LIPC EML2
STAG1 BAZ2A HNRNPM PDLIM2 TCF7L2 GCK SBK3 MAPKAP1 ADGRL1 PRLR FEZ2 PHLDA1 LCN2 EXOC3L2 SSB SLC25A32 IL11 KIF13A GALK2 NAPA RCCD1 PDAP1 ERRFI1 ZNF559 KNCN
FBP2 TRAJ45 ARMC7 FAM13C MT1H SMCO4 NDOR1 TMCO6 CAMTA2 OPTN RHOF HAPLN2 GKAP1 PPP2R3C PCK2 MRPL13 CEP295 TLN1 FRMPD3 CCNYL1 STMN1 CNNM2 MAST4 PNPLA1 CAPN1
GFY ALDOB SCMH1 ZKSCAN1 SRSF9 ATP5F1EP2 NRL RITA1 TRBJ2-2 HMGCS1 SLC4A7 BTBD7 PIM3 CNTD1 CCDC120 NEDD4L ABCC10 PRMT7 PPFIA3 SH2B3 TCTN1 LMF1 SMIM1 RBBP7 COX16
SEPTIN12 S100A12 ACD ATP13A2 TRIM11 NIBAN2 ZNF713 TAF1B FOXC1 TRAF7 LOC102723971 TMEM240 SYCP2 TLCD3B ADRA1A PLCH1 SUGP1 WNK1 SCML4 ZNF174 ASPG VWA5B2 ZER1 C16orf95 NIM1K
GRB2 IFI27L2 CACHD1 RCN2 FUOM TNS1 PSMF1 CAT ZNF71 SPATA17 CSDE1 ENTPD7 CCDC159 LCMT2 RGS6 OTOG FASTKD2 KBTBD11 ERI2 KCNMB3 SLC25A47 GGT1 PABIR1 USP10 LSMEM2
H2AC20 TSPAN14 SPRING ADK ZDHHC8 NDFIP2 NUDT22 VSIG8 TSLP MUC6 MUS81 HDHD3 STAC RASGRP3 APLP1 SRP68 CREBBP DIAPH2 PPP1R1A SNX1 PLEC STRA6 RSRP1 CHPF ZNF449
PRDM13 RAB29 TRIP13 SOCS6 ANKRD49 CD276 MCFD2 CHST2 NDUFAF6 QRFPR CASP10 OTOL1 BEND3 MECP2 BID COXFA4 RSPO3 HHATL NR2C2 MDFI TPR AGAP1 ZFP91-CNTF ZFPM2 PIK3R3
SAFB ZZEF1 HDDC3 RNASE11 BMP2K CIITA PDK1 CDH18 ZNF778 BMPR1A LRRC61 HMGB2 GPT2 FBXO34 PTGR1 ATP13A4 FANCD2OS DNAJB14 SEPTIN11 HOXB7 CELSR2 PLPP6 TFR2 PARL USH1C
HENMT1 CCDC9 PGGT1B ST13 SKIL PSMA2 DIXDC1 NLN EZH2 GOLPH3 POFUT1 MTCH1 SLC30A5 WDR27 MATCAP2 POR ALPP SMAD6 BDKRB1 NOC2L SORBS3 MAP4K3 WNT7A ZBTB6 ARG1
ZNF345 ANO1 CABP2 UNK BCL2L12 EVX1 LRRC8C SHOC2 GUCY1A1 MON1A ARF4 DUSP8 PPFIA2 PLPPR5 GMNC ADISSP AGPAT5 SFXN5 PGLYRP4 RPL37 PLEKHG4B CPPED1 TTPAL OSMR DKFZp313A047
TSPAN15 RPS4X SP140 EPHA1 DLEU1 LYPLA2 TYRO3 FAIM2 KCNN3 PLPPR1 TGM1 ERICH6B NOL9 MTMR11 GLRA1 AGTRAP C11orf68 S100A2 KRABD1 NUCB2 BRD3 SLC35A1 KIAA0930 PFKFB4 RILPL2
PRORP CDC37L1 BBIP1 DGKD SLC39A10 FAM149A HSPA12B SH3GLB2 C5orf47 GZMK PAIP2 NAA60 FAAP100 CD8A ELP3 RPSA SPZ1 NAA30 QTRT2 KRT17 ALDH6A1 STIMATE COL27A1 ARHGAP17 PPP4R1
HDAC5 GLCCI1 ZNF622 ATOSA MTX1 TRARG1 BCAP29 ZNF302 MED13L DDX17 C2CD2 MTMR4 BORA IRX3 TOX3 TMEM106C CDC25A NAA50 MSI2 NINJ1 ITGB3BP PHYHD1 PRPF31 ZNF616 SIRT6
VPS35L XG HEY2 SMAD2 LAD1 ASB7 SELENOW PRKD2 UNC50 DLX6 ACP1 AKNA ETV6 RPUSD1 SLC6A2 KRTCAP2 NIPBL GABRE MRTO4 KAT5 VEPH1 COQ6 LAMA3 RANBP9 MYO1D
KRTAP12-1 CCDC80 PCYT1A SLC44A2 LAMTOR1 WNT10A SLC11A2 CCDC190 SPN KCNB1 MRPL24 ZCCHC14 VGLL3 ATXN7L2 P2RY6 NT5C2 TFAM TSSK6 CBLN3 ARAP3 IFT80 CCDC172 ZNF540 CRYBA1 PELI3
EDF1 EZR TLE3 ATP8B4 AQP2 PTK7 RBM4B SAMD13 UBA2 ENG ING1 FCRLA DPF1 TNRC6A ABCA7 PWWP3A ZNF570 HSPE1 F7 CEP120 CRIP3 ADGRG7 KIF1B PDCD10 HSF1
BTC SLC52A2 HTD2 SLC16A14 NRXN3 POLD4 PAK5 ACOX1 GRAMD1A PRUNE2 H2BC3 SLC25A23 PARP8 ADSL SYT17 GALNT10 DNAJC21 RERG SIX4 GGNBP2 ETNK1 PPP3CA EPHX3 REV1 CACNG4
SLC22A4 C18orf21 ELOC PARD6A STAM MRPL52 AGK TUBGCP6 PPME1 ZRANB2 PLEKHM2 ARID4A RABGAP1 FUS SIAH3 NFIB PRPH UIMC1 NSA2 MAPK8IP3 EFCAB5 RBM12 UFM1 ZKSCAN5 FOXRED2
RNF220 ASIC1 SPINT4 IRX5 MRPS30 NGFR KCNH3 FGF1 NPR3 XAGE3 PPARGC1B SGMS2 AGPAT4 TNF CTBP1 GPHA2 POLR1C MSRA DUSP22 RAC3 HPCAL1 CEP170 TCP1 TBC1D31 SLC25A35
PDE11A FARP1 LRRC26 THOC7 ROR1 MYL6B ZBTB25 IHH SLC9A2 A4GALT AGAP3 BECN1 DOP1B DYSF MXI1 EVI5L LIMD1 SMG7 RHEB LAX1 C18orf54 ZMYM2 PLEKHJ1 TMEM9 SLC39A6
C19orf81 LIMA1 CNIH3 CAPS2 RIPOR3 EXOC7 AHCY BRD9 TMEM31 SLC12A1 QPCT APOL1 SIRPD NAA38 CCDC127 SEC22A AMMECR1L ADSS1 CCNT2 SERPINB6 LIFR AXL SKA1 PEX1 CEP78
TMOD4 NUBPL MRPL36 WDTC1 NAIF1 PLPP5 MKI67 CNNM3 TAB2 PSMB4 EEF2K WDR24 TLX3 EED EGR4 IL20 ANAPC10 NT5DC2 RAMP3 MME AKAP1 EGLN2 RUNX1T1 MDM4 EMX1
PRPSAP2 AP5M1 TMEM141 SLC6A15 MAP3K1 MCF2L RAB26 SP3 MBTPS1 SLC7A10 CA1 BCAT1 TENT4A PARP6 PRRC1 PABPN1L YAF2 ZNF462 ROM1 GOLPH3L LRP1 LYPD8 ZNF76 RBM33 HOMER1
FBXO48 RABEP1 CARF HAVCR1 KCNIP2 VAX2 ZCWPW1 NOL4 PKD2L1 S100A13 RHEX ROCK2 S100A1 NEMP1 TLCD3A OTUD1 FBXW2 IFITM10 OLFML1 GALNT14 GDNF CERK PIH1D1 IMPACT SLC26A10P
COG2 BACE1 FAM76B HAP1 TXNRD1 FAM135B IGF1R AKR1E2 CEBPG KMT2D EPS8 ZBTB35 VDAC2 SPATA1 CHRNA10 RNFT1 LCP2 PPIL2 IL12RB2 APOA5 CCT6B ZNF7 ITSN1 ZNF480 VRK3
MIEF1 TFF2 TCF12 ZMYM3 AP1S2 DROSHA C1orf54 SNRNP25 CMIP TMED1 ENOSF1 C6orf141 HTR1A RCOR1 AGPS RAB27A PPP2R2C GPR137 RPS19BP1 AFF4 TXNDC17 PXN B9D1 RNASET2 DNAJB13
CETN2 PPAN TPRA1 PRSS55 ARHGAP26 DGAT2 NSRP1 PTPN21 ITPRID2 OR56A4 GDF1 SACK1F DVL3 IMMP2L C3orf80 PAX3 TFDP3 CORO6 RAET1L MTHFD2L KLK4 TMEM200A SPRY1 PTGES2 JMJD1C
TRBV6-2 UQCC5 QTGAL IGF2BP1 CDC14A DPY30 ARFGAP2 ZSWIM5 CPSF1 TMED2 GLTP ALG13 CRKL ITGB2 P2RX4 PIBF1 PRSS22 ZNF672 RTF2 CA11 SNAI2 RPAIN DOCK6 SLC35F5 USF2
ARHGAP1 ECI1 MEX3D NME4 RICTOR SERGEF CSNK1D COL11A2 SKIC3 TEF GGT7 UBE2B RNF114 GHRHR MPL H3-3A DHX30 PRDM11 ODF2L SERINC2 SELENOP ARRDC1 VCP AHNAK SLC13A4
DTWD1 TEAD3 ALKBH6 ACOT7 PTGES3 CRTAM TSTD1 SHMT2 FAM81A DNAH17 TSPAN2 PADI2 DSCAML1 SUPT3H CHKB TNNT1 ZNF263 DCP2 CD3E PYGO1 MRPL32 TTC7A LAIR2 SLCO4A1 NUP188
RAB1B JADE2 AVP CAMTA1 XPNPEP1 DDB2 HDAC7 TONSL LPL GLYR1 CNGB1 ACAA2 XRRA1 IGSF9 ZAR1L CASKIN1 SAMM50 SLC26A9 OGG1 TRAF2 NEURL4 WDR26 EIF1AD CRACDL INHBA
DGKQ OR6J1 HOXB6 IQCK DYNC1LI1 PRCD VMP1 BICDL1 PEX26 ABL2 PFN4 MRPS28 TRIM46 WDR83 ZNF571 TNFSF4 RSPO4 DISP3 ABHD10 FOXN1 C13orf46 MTF2 ZNF717 PDZD2 LGI1
FREM1 CTDP1 AZI2 TRPM8 MAPK14 CHD7 ANKRD46 ABHD17B CEP164 TEKT5 VWA5B1 AHRR VEGFA ADAMTS10 RAB18 SLC20A2 ZNF181 CSRNP2 ARIH1 TASOR INSM2 MARVELD3 EXO1 TPK1 HLA-DMA
MBD1 SFT2D1 SMARCC1 CRHR1 DMPK TXNIP PHETA2 AP2B1 CAND1 GPSM3 ARHGAP33 SPTBN4 CDKL1 RUSC2 PHOSPHO2 PHF7 LNPEP SGIP1 CES5A UBE2C SPATA13 IGSF8 LZTR1 SNRNP40 DERL2
CSNK1G1 ZMYM4 JRKL ZMIZ2 PALM3 SLC47A1 LPAR2 ATG9B DIS3 SLC25A34 EVC NDUFA5 SYNJ1 KTN1 GTF2H3 ACAP2 ACVRL1 CES2 TLR1 GTF2A2 CDK5R1 SLC24A4 PRDM1 AGTR1 NOVA1
ZCWPW2 KIF13B ERICH5 BLOC1S3 EPN2 MYH10 NRXN2 CDC42SE1 INAVA SLC8B1 TMEM219 GALNT1 NOM1 DENND4B RALA RIC1 MSTO1 EIF6 MAPK1 ARMCX2 ABHD17C DPYSL3 CCL1 GBA2 ARPC1A
ADAMTS17 GTF2A1L CH25H CD82 PPP1R3E INF2 GFM1 TSPAN4 EIF4A3 ZNF630 KLHL26 SHLD2 TWIST1 ESCO1 UBE2D2 DUSP6 USP13 NTF3 SMIM7 KRTAP9-3 ELAC1 RERE POLG KCNAB2 ZNF595
CCDC33 UNC93B1 C1QL1 MAT1A MAPK6 EIF2B4 EBNA1BP2 STAT2 WDR70 NCMAP RNF19A SLC35D1 IGLV3-21 ERBIN LRSAM1 TAP2 PISD CPED1 PPP1CC LMBRD2 KLK10 SPA17 IL7R DCST1 CCDC54
B3GNT9 RPS7 RPE ANKHD1 OTUD7B NSUN6 LGALS9 MGST2 SVEP1 ENKUR RNF170 PGAM2 NAT1 NOTUM PHF3 GPC5 D2HGDH LDAF1 OR1L6 CTTNBP2 CCDC71 TMC5 ZNF699 VRK2 OMP
KRT80 CENPH RGS2 ARHGAP42 STXBP3 TTL TMEM108 CSNK1A1 AIFM3 AFF3 TECPR1 MAGED1 APOC3 INTS9 TULP3 FUCA1 ADGRG1 ZNF276 PCOLCE KLHL21 PCDH10 SEC14L5 HDAC3 MYO7B PLK4
TDRKH BORCS5 GLS2 SPMIP6 HIRA NKAIN3 ZFAND6 SECISBP2L APBB3 MOBP ADAMTS1 NT5DC1 DHX35 IZUMO4 GRB10 CDKN2A GARIN3 NHERF1 NLRP10 SCAF11 KCNMA1 BEND5 GAB4 TPPP3 AP2A1
SH3BP4 BCL2L14 EFHC1 LILRA1 FBXL13 CFL2 CAPRIN2 SMC2 PSMD4 MROH7 CADM4 HINT2 AKAP11 ATP2B2 GRHL3 POLR2B EID1 ZNF790 SPRY4 PDF COL4A2 KCNQ3 SON TARS2 RTN1
USP39 P4HTM PALM2AKAP2 KRCC1 DNAJB8 KCNJ15 PPM1L MISFA EMP3 FAM184B RPL30 CNKSR1 DUOX1 TP53BP1 FURIN FTCDNL1 ARC COL1A2 EXD1 SCRN1 H2AC11 DNAJB2 CEP104 ZNF827 ACBD6
ZMYND12 FAM204A PCBP3 HPX TMEM143 PROX1 UGT8 GABRB2 SMIM15 ACAT1 SF3B3 SSPOP KLHL10 MRPL33 MED12L NFKB1 PRICKLE4 WHR1 AP3B1 IST1 EAF2 MTAP DENND4C DYRK2 KBTBD2
PAPPA2 KLF14 TPGS2 PSMC5 HS3ST2 NQO2 PPP1R3F KCTD11 ZBTB8A MCM7 FERD3L TRPV5 REEP5 FANCA BLNK IFI16 ARID3A NFYC SYNRG BRPF3 ADAP1 LRP8 PLCG2 AUH UBXN1
AXIN2 KLK11 IL4I1 PSME4 ATP8B3 BSDC1 ZNF410 ARHGEF4 BCAR3 RNF40 WDR13 TMEM201 FBH1 NRDE2 CST2 IL4R ZNF837 ATRNL1 ATXN7L1 TRIM59 IMPA2 PJVK PRKCSH LYRM2 BCOR
FOSL2 CTHRC1 LDB3 PDK2 BBX DDX18 DCHS1 PYGM DCPH1 SHC4 ADAR ACCS FMC1 CETN3 AP3D1 IL5 RGS10 PPM1B KLLN LSP1 SERINC4 MCPH1 RFC4 NR4A2 RAB27B
PHOX2B LYNX1 POLR2A IGSF6 GPS1 GAR1 GALNT16 HSPB2-C11orf52 TSPAN10 TMEM183A OR56A1 SLC30A10 AGBL2 SIPA1L3 SLC47A2 CENPM ALDH1B1 PIN1 PHF20L1 KRT9 METTL18 LY6G6E ATG13 CIC MASP2
SLC4A11 TLCD4-RWDD3 SMAD4 EPHA10 PAIP1 PEX14 EXOC5 CA9 IGF2BP3 ZNF561 SHC1 MUC4 UBN2 PDHB RFX2 SYT3 TTC9B PRR35 ZEB2 H2AJ RASL10B FAM199X PTCHD4 PRKCZ NREP
ZSWIM9 SNRNP200 SUN2 RAB11FIP5 SP8 BACH1 GRK6 CAD SPIRE1 TENT5A ZNF395 UCK2 IFT46 BPGM CDH13 RIN1 OLR1 WDR83OS AQP1 TRBV9 IGF2BP2 NR2F6 CTSH HOXC11 CYBA
ANLN TEX19 RUSF1 ETV5 ZNF320 NRAP RASA1 DDAH1 SALL1 ZNF213 SYVN1 CDH22 MAP4K2 JCAD MTUS2 HNRNPH1 TGM3 OR13G1 KLHDC1 NUDT18 MAP1LC3B ERBB4 PPP1R16A PRKCE FASTKD3
FIGN MSL2 ZNF568 INSRR RNFT2 PDIA2 PHLPP2 DGKB NRSN2 KRT5 TMEM87B PRPF40A MRPL58 BRI3 STK33 DNAJC24 DNAAF8 NRCAM PRICKLE1 CALU NNMT ORMDL3 IL1B ENC1 SPCS2
SPPL2B CRX UBQLNL C9orf85 LOC400499 DLGAP3 PLD2 TIE1 EFCAB13 DUSP7 NSD3 KRT77 DRC9 MAN1A1 STAB2 ASAH1 SLC25A11 DYNLT2 BEGAIN GPR162 FBXO27 PRSS27 SUV39H1 CLEC2D RNF115
ABHD3 RTEL1 LTBP4 ZFR CCDC57 RAB42 LMBR1L THEMIS2 RANBP3 RAB8B CLEC3B SYNGAP1 ODC1 FMO5 NKAIN1 AARSD1 COX8C LHX1 EFL1 GDPD3 PTGS2 ZNF654 WNT5B SIPA1 ST7L
ZSCAN32 NMNAT1 TENM2 UNC119 CLK3 DNAAF5 HMGN4 CATSPERE TF ZNF555 ATP6V1E2 ARPIN-AP3S2 PRCC ARRB1 INO80E AGPAT2 CCDC106 GGPS1 VPS50 FIGNL1 LRCH4 NTPCR SIGLEC15 RAB40C GUCA1A
VPS35 TNFSF8 KIFBP FBXL16 NUCLEOLIN ATP8B2 LIPT2 ARHGEF5 FNDC5 RPLP0 PLCB2 ZFHX4 SEMA4C AMN OSBPL5 TGM5 MYO9A PHACTR2 MPP3 NFE2 ATF4 NEB EML6 KMT2B BNC2
UQCC6 KRT8 KIF9 KIAA0513 ST6GALNAC5 MTFP1 GNPAT MCRIP2 ZNF28 ADGRL2 KCNQ1 PROSER1 GPD1L SDSL URB2 EPAS1 CD320 IGHD3-10 PIWIL4 NDUFV3 YIF1A PIPOX PPHLN1 ZNF385A EFR3B
MS4A15 TBC1D2B SLC15A4 SMG6 C1QTNF1 ARID1A KCNN2 TMEM127 RAPGEF6 ENO3 ZNF101 RPL31 SLC4A3 ANKRD33B TSC2 TTC39A OGFOD3 TBC1D4 GATC MOV10L1 ILF2 CD74 UGT3A2 BICRA DNMT3L
TNN PITPNC1 ROBO3 LRRK2 TAS2R14 CDC7 ARF3 NDUFS4 RASSF1 ERI1 ZBTB18 CHFR ABAT ZBTB1 ART5 TEX53 PDCD11 SP110 EIF4E3 CMTR1 ISG15 CABIN1 PPP4R3A ST6GALNAC2 PLPP3
PRCP PRSS33 KRTDAP MYH7B PCMTD2 TMEM245 AMIGO2 ZNF493 SLU7 MRPL10 ADGRA3 ZNF548 IL15 PTAR1 RARG STK11 STKLD1 DGKZ GBA1 BAZ1B AURKA POLR2M RRBP1 MED21 ALDH1A3
ADAMTS3 TBC1D14 NUP205 STAT3 ONECUT2 NGDN BTN2A2 MAP3K7CL CTH ABHD12 PLCB1 CA10 RAP1B SLC38A5 TMEM156 PSORS1C2 SETD7 CD47 POLR3A TMEM8B SCX LMTK1 NATD1 ZFYVE21 MRPL34
DVL2 SLC38A9 UQCRHL CBX7 EIF4G1 C2orf42 SERINC5 SSU72 TPSG1 TUBA1B CELSR3 AEBP1 CRLF1 NCK2 NKAPD1 NCKIPSD POLH ARHGEF37 LGALS3 COPZ2 HAUS1 CLTCL1 CEP170B CENPA TMEM120B
KLF3 NR4A3 GRIK3 FANK1 SIRT5 HECW1 ZNF691 ADPGK DMKN PHTF1 KRT82 HMX3 DHX40 AP3S2 PGM1 COP1 ANKRD13A STX17 FOXJ1 PTCH1 RTTN VAPA PON2 IGSF3 CCDC28B
LMAN1L CDIP1 TUB GPR21 YIPF2 TRIM3 RAD51B BMP4 HMCN2 TRIO FBXL14 NRXN1 DRAXIN CRTC3 USP3 PHOX2A SMYD3 SIL1 ZKSCAN4 PLAAT4 RBKS SOHLH2 ARHGAP44 TNFRSF13C GPI
FAHD2A YOD1 PDPR HTATIP2 CYB5D1 SLC39A8 MRPL28 MIS12 SEL1L2 PLSCR3 ANKAR ADGRE3 RNF167 KBTBD4 MRPL54 SERPINI1 KANSL1 TPCN1 MB CAMSAP3 ZFP91 C12orf76 STK17B RGR COL20A1
TLN2 NDUFC1 CPSF4 CFAP221 SPACA6 NFATC3 ARID1B KLK2 WDR81 GFOD1 EPB41L3 TMED5 EIPR1 CYP3A5 PCBD2 SF3B2 MRPS18B SIM2 PKM EEF1A1 TAFA1 DAAM2 ANAPC1 NKX2-2 SMPD2
PTRH2 TTLL4 GPR150 EEF1D ABCC11 CACNA1D ZNF644 PLSCR1 NDUFB2 CBX4 SYDE2 SUB1 ACP7 WDR36 SINHCAF RAB3GAP2 RFESD MTHFD1 BANP PMS2 USP5 PPOX SLC6A20 KCNV1 TRMT13
ATP5F1E VWC2L RBM6 PIKFYVE SLC15A3 ANAPC5 ZNF764 MBOAT4 GOLIM4 MAPK12 COQ8B GATB FRMD5 LPCAT1 ATF7 MTPN DCUN1D1 CCDC107 KPNA2 THRB DES ARRDC3 SYT9 C20orf96 SEC61G
GHRH SYNGR4 SLFN5 SMARCA2 POLR3K VRTN RTP3 FAM53C STMN2 CORO2A SMUG1 DMAP1 LAPTM5 DLEC1 EEIG1 UBE2N TEKT3 TMPPE E2F4 TREX1 IGSF9B ACTG2 DIAPH3 SLC25A12 STRN3
RWDD2A GPSM2 BTBD19 BTRC AP1M2 PPIP5K2 SHF SYN3 TNNT2 LPGAT1 H4C1 PEPD PTPN4 HINFP CIPC PTGIS ZNF846 MARCHF7 ANKRD52 CHMP5 ALOX12B ENPEP LARS2 KIF2A RUNDC1
SKIDA1 SAXO4 KCTD8 LRRTM4 RPS6KB2 RHBG NAB1 RNF169 KAZN PSRC1 LZTS2 CNGA1 C1orf53 PPP5C NPLOC4 SSX2IP CDH6 GNAI2 PTRH1 MCRIP1 ADAMTSL3 ASPM PROKR2 LHCGR PRKCB
ELAVL1 SKIC2 POM121L12 NRBP1 DPP8 PNN NOX5 PICALM KIF5A TIMELESS GNB1 PPP3R1 MEIS3 POLR3E STIM2 SLC27A5 ARFRP1 SF3B6 NSDHL RAB11FIP3 DCDC2 PHACTR1 ATP11A NFAM1 SLC38A7
KANSL2 DNAH14 DDX59 ODF2 SLC27A6 PHF19 BCL2L1 APOBEC3B CD164 TMEM69 MGRN1 WNT3 CRY1 ZCCHC2 ARFIP2 SETD1B PLSCR2 OGDHL NLE1 ZNF83 RIIAD1 SERPINB1 KDM3B MTRF1 LIM2
SLC46A1 TTC22 SUV39H2 HRH2 PIP5K1C PPCS GPALPP1 MICB IQSEC2 CALN1 AP4E1 ABCB10 HTR1E ZBBX COL21A1 CATSPERT RFC2 TMBIM1 HOXA3 SLC35A3 ADAM30 TMEM70 PKN2 PRKAA1 FBXO17
WDR3 PMEL N4BP3 TKFC ZNF875 NLRC5 PKN3 PRDM6 INTS14 MT1E PIK3R5 ORC6 HRAS LMTK3 ZNF513 GAREM2 CDH9 DDX27 ARTN EPHA3 TRIM39 STK16 ADGRD1 DOHH PECAM1
TMEM234 CDC42BPA RPS8 DYNC2I1 MXD1 LRCH3 CTC1 FSCN3 KMT5B INVS INTS10 CD63 BBS12 PC MXD4 JAG2 FBXW11 NDUFS3 HNF4A OTOS PEAK1 ADAD2 SPRYD3 GABBR1 GATAD2A
PSMA7 BMS1 SERPINA1 VPS51 WDR33 GREB1L DBI USP36 ERP44 RIC3 ALOX15 GTF3C3 YIPF4 TCF25 GATA1 JADE1 PHF20 FGFR4 MAP3K6 CNOT3 KDM2B NPAS1 CYTH2 SLC1A6 FAF1
STARD6 ZNF638 SIGIRR PLEKHH1 NEURL2 ARHGAP25 OPN5 MTRR MESP2 TCP11L2 AIF1 KLF4 GYPB KCTD9 RSPH3 EML3 RABGGTA SLC38A10 SBNO1 CFDP1 TNNT3 KMT2A SPART VAC14 RCC2
KIF18B RAB24 KIAA1217 ARHGEF7 SH2D7 DNAJB7 FGD4 SCN5A ZBED3 SEMA6C ATF7IP SIRT2 ZBTB17 PIAS1 MAZ RUSC1 COX8A ZNF43 CDK18 STC2 NPIPB2 ABCA4 KICS2 FADS3 WFDC2
EXOSC3 NIPSNAP1 SF3A2 AP4S1 IMPA1 SELPLG NAA40 SNX25 IL1A PPP1R13B GTF2IRD2B HJV DHRS11 METTL24 SMG8 PNO1 PTK2 C11orf21 PLEKHB1 RALB NDUFB3 TAPBPL TADA3 SMO GTF2H4
RARB EFNB2 HGF CFAP68 DTX4 ATAD3A FLCN CST3 COG5 GPR157 SLC39A14 ASAP1 COX20 ARHGAP45 ELF5 ALDH16A1 ATP5F1A ZNF740 HTN1 PRXL2A CRTC2 SORT1 PHC3 RPL29 HORMAD1
NUP98 ACACB TTC8 RTL10 MEI1 RIMS1 TTC21A GIGYF1 SIPA1L1 APLNR PDGFB ITGAM TATDN3 ARHGEF9 MRPL48 CNN1 LIG4 VSTM2A LCN15 BLOC1S1 NCS1 CAPN3 ZNF146 CEP95 B4GALNT3
ODAD1 PNPLA8 SMARCD1 AIP TAFA5 ARSA ATOSB ELMOD2 PIP5KL1 DNAJC7 SLC44A4 PSMC6 POLG2 NUDT9 ZNF282 MRTFB LAMA4 SYMPK SAMD5 ZNF184 GLRX5 MYCL CHRAC1 FAM186B ADO
DDX46 ABCC4 PAX6 SLC4A1AP SKIC8 SCRT2 SSTR3 PSME2 NPM1 AQP4 ISG20L2 FBLN5 IGLV2-18 ARL8B ADRA1B RPL8 NSMAF HNRNPUL1 LHX8 ENAH DDHD2 CIAO2B ALG6 NCOA1 EPHA4
VDR SETD5 HHIPL2 C11orf71 ZNF233 TRIM52 ZNF783 ZBTB38 EVL HPS4 RTCA DKK1 TRIM62 KIN MAGEF1 CXCR6 IL6R PRPF8 TMTC2 GASK1B QSOX1 ZSCAN5B SEMA4A PGBD1 BNIPL
SLC22A7 TLE4 GAPDHS LTBP1 DNASE1 STARD3NL WAC PHKB EPHA5 TIMM44 ARHGAP15 CACNG8 TCHP SLC71A1 LSM12 RAPGEF4 RTN4R POLE4 LSM5 PEAR1 SEC16A TRAJ44 KCNJ14 C2orf76 WDR59
TVP23C C9 PKP1 FLT3LG TPST2 SNAPC4 RAB22A LMBR1 ULK3 NAPEPLD TACC2 SP4 NBN GFM2 SIGLEC12 RAD50 IL12B BUD31 TBL3 SPTSSB EFHD1 RPL27A PAFAH1B1 BCL7C DEFB124
DDX49 ARHGAP20 CKB NTM SOX13 MED19 FMNL1 SARDH MGAT1 RAC2 FILIP1L IQSEC1 CISD2 LITAF RXFP4 FYB1 GBP2 ABHD2 RING1 RALY OR1F1 XKR6 WDR82 RASL11B MKNK1
USP2 RAD51 SELL ITFG2 NFYB AKIRIN2 ZNF710 OBI1 MAU2 AEBP2 GDF6 ABCA8 NIBAN3 ZNF804B CALML6 USP53 ADGRF1 RBBP6 TMEM237 CASS4 HIP1R RPL11 DEUP1 TENM3 FAM78B
SYBU EBF3 AQP5 PLA2G15 KANK4 GARIN5A PARP14 MIB2 SLF2 ATG7 TTC21B SLC7A7 SLC5A1 MKLN1 ATP13A1 SETD9 ALDH9A1 XRCC4 PHF14 TCEA2 TMIGD2 CALHM1 FABP5 RCBTB2 APH1A
SYTL3 LENG1 YY1 INSIG2 PARK7 GFUS PBX1 BAG3 RNF139 KLHL42 SP5 LRRIQ3 IGSF10 RCAN2 DNMT1 TAF13 DNAJC18 INTS3 BICD1 ARMC8 LRTOMT AMDHD2 GOSR2 IGFBP3 ANKRD28
NAA80 RRP12 MARCHF9 SCG5 EHMT1 CYP4F3 CSK GNAO1 DDX41 WDR97 REXO1 FAM89A JMJD4 AKAP13 QSER1 NAP1L5 NOL8 MICAL3 PRMT1 SLC1A7 MZT2A ACSM3 PPP1R37 SGSM2 IGLL5
CP NT5C SNAP47 CALCOCO2 RARRES1 GATD1 TRPS1 ORC1 NAPRT HYDIN FBLN1 ERI3 ELMO1 CHST12 LHX6 CACNA1F PRRX1 SCARF2 CTF1 CYP4B1 GPS2 HLTF ANXA4 ATP2B3 MRRF
ACE KLHL29 ACKR2 NR1H3 RNH1 PPARG PSTPIP1 SS18L2 GTF2H2C HOXC6 LRRC28 GDPGP1 ZBTB4 CD151 UPP2 TXNDC15 TTC33 HEBP2 ASIC2 FAM47E DENND5B ADAM28 CC2D1A CRMP1 C4orf33
ATP6V0B HIBCH SPR SOX18 MVD PITPNM2 MEX3A PIGS ASB2 CCDC43 WRNIP1 AGPAT1 DGKE WFDC3 ABCF2 SPC25 DGLUCY SEC14L3 PRRC2C GLDC PTPRN FBXO43 AIDA COPZ1 ANKRD13B
SRGAP1 GNL2 HS6ST3 AUTS2 COL9A3 RNF214 USP30 SCHIP1 PNPO DTD1 MRPS27 TACO1 RASGEF1C FSTL4 PROS1 POLA2 CRHBP TKTL1 CSHL1 TULP4 DPCD ZNF114 GABPA KLHL20 ZNF514
ADORA1 SMOX CCNDBP1 SLC12A2 MFSD8 WDR47 SAPCD1 TRUB2 RFX1 ITGAL POGZ STX4 SORL1 BLTP2 HIC1 DUSP12 ZPBP SNTB1 LLGL2 FRMD4A FBXW5 HCN3 PRSS45P HMG20A DBF4B
ATP6AP1 VPS37D UBR1 SREBF2 CPLX2 MAP3K5 DRAP1 ZNF329 CDCA2 DDX43 IRF8 RPAP2 ACVR1 FGFR2 RASAL2 SLC25A44 CAV2 TSPOAP1 MED22 IGFN1 LRFN2 ADORA3 SORCS3 UBE2W SPEF2
HERC5 HDGFL3 RGS22 CCDC82 LAMP1 EMP2 ASIC4 MED11 PAXX KCNT1 TSGA10 CLASP2 ENKD1 TRIL HMGCR MND1 TSPAN1 NTSR1 KIAA0319L CDC20B KRT40 BRSK2 BEST2 DNAH10 MRPS25
BROX CPB1 MYOF OSBPL10 CACNG5 KHDC1 SPTBN2 CDRT4 CACNA1A MLXIPL RPS27L YBX2 CAV1 GDF11 MTG2 NAT14 RPL37A INTS7 TRIB1 CNTRL KCNQ4 PRSS16 NAXE PRLHR ENO2
FBN2 GSDMC MEPCE ARAF SPTBN1 PNRC2 EPB41L2 TRMT112 GART TVP23A RTP5 RHBDD2 FBXO45 FLYWCH2 LARP1B EFNA3 CLCC1 NMNAT2 IDS LCN12 SET MPV17 TMEM91 TGOLN2 FXYD1
ATXN2L OPRPN AIRE POMGNT1 CRYZL1 BANF1 KIF11 VWA3A CREBZF PPP1R8 GRIN1 CFAP45 DSP GDAP2 SPSB1 OSCP1 PLCB3 USP20 FGR TSKS SLC1A3 MIER1 PGBD3 TXNDC11 CAMK2D
C1QL4 TUBA4A AUNIP VXN CDK5RAP2 URB1 ZNF333 EIF4A2 MRPL9 ZNF177 CHD4 GMDS CCL17 COX11 DOCK4 LYSMD1 TEX51 NOL12 POLR3C AKAP9 EIF2D SEPTIN9 CORO7-PAM16 ZNF318 VWA8
INPP5A RAB11A ITPKB VWDE MEGF11 TRRAP ADAMTSL2 RNASEH2C EMC2 ITGAE RADIL RUNX1 PIMREG YIF1B MAST1 KIRREL1 TAFAZZIN HIBADH EMC4 MEF2C ABR THSD7A CEP68 MUC16 CLINT1
FAM120B FBXO9 HIP1 IFFO2 ERCC2 STAG3 SLC9A3 GLI3 ESRRA GRIN2A C17orf100 WBP2 SLC27A1 L3MBTL1 NUP37 SPACA5 FUT8 AGRN ITPRID1 MOB2 NRG2 TOP6BL WWP2 ZNF165 CALM1
PDE5A CDC42EP4 IFT172 SEC63 TAGLN CALM2 PIGU HMGXB4 IQCF5 RAB2A ZDHHC2 CENPF CNIH2 FLII BMP7 FRS2 DLX4 COPS7B LRGUK MUC12 KCNJ3 UTP11 SPANXB1 MARVELD2 PPP3R2
NCAPD2 COA5 WDR31 FAM171B LYZL4 SNX13 UBL7 S100PBP TSNARE1 LYG1 MAGI1 DAB2 QARS1 ABHD14A-ACY1 SAMHD1 DSN1 MAPRE2 CCNT1 NAA15 RAB3B PRDM15 ANKRD27 BAHCC1 ELF2 RSL1D1
SLC35E4 ZDHHC1 HGFAC POLD3 CPT1B CSRP1 ESCO2 PTH1R CENPP PPP1R12C MEIOB HNRNPAB COX7C NDRG4 PPIB DNMT3A TBX6 MTHFSD CMSS1 PEX11B CTNNA1 PCYT2 LTB4R EPN1 GSN
STC1 CCNE2 OR5A2 DPF2 SESTD1 POLR2H ZNF689 CARS2 MAP3K3 SLC17A7 TAF15 ANKRD65 ADAM32 TRNAU1AP SLC35F6 XPNPEP2 SPRED2 CHAC1 GNAS CHID1 MRPS6 ERMAP TUBB4B ADGRB2 ARX
TCOF1 ARHGEF10L KALRN LMOD3 SLC5A11 SLC6A13 ASTL SRCIN1 NOTCH2 PCNX2 GGA3 KLF15 SYTL1 ZNF574 PDE10A EXTL3 KCNK10 PRKG2 FAM131B CAPN12 CCDC30 ADAMTS5 SMG5 OLFML3 RNF130
BBS9 NNT CCL19 CARD11 GALNTL5 NECAB2 DENND1A UQCC1 DIO3 MCL1 UBE2Z TUBG1 GEMIN8 SMAD1 RABEP2 TTLL2 N4BP1 USP11 DOC2A CCNQ DCP1B PTK6 ZMAT2 PSMB7 MAF
SHKBP1 PLEKHG3 SLC39A9 PPP6R2 TTC9 PARVB MN1 TRPC4 KCTD15 CDK13 NEGR1 MRPL53 OR51E1 MACROD1 SND1 BMP8A BRD2 SEMA6D DDX54 WARS2 MSH5 HYKK CCNI2 GCNA SLCO2B1
ADHFE1 EFEMP2 NEK9 LYST SLC39A13 BST1 MSANTD4 BCAS1 KCP CEP41 CORO1A STOML2 SLC30A7 OSR2 PLGRKT ITGA10 SERF2 WSCD1 ACTR3 ACADVL SHC2 FOSB HSPB6 ELMO2 PRSS3
IFNGR2 RAB25 PTPRK POLD2 SV2A TMEM168 NUP214 DOCK9 MBNL2 CBX8 MPHOSPH9 ACSBG2 TMEM52B EYA4 TEN1 MAPK1IP1L PCID2 IGFBP5 CD101 LINC02961 GDE1 PIK3AP1 SRC CFI BLVRA
GATA6 ZC3H18 STOX1 UBE2QL1 BSPRY ABHD5 VWCE TLR5 NOTCH4 MYL11 ACR CPD OXCT1 ADAMTSL1 SDF4 AJAP1 SLC7A6 CDH1 ST3GAL2 CYB5B SLC12A5 PPA1 APBA2 EIF4EBP2 CDHR2
RHOBTB3 MYL12B NELFB LIMCH1 IDH1 NCOR2 CCDC137 ENTPD2 NETO2 PCDH15 GPATCH3 ODR4 CCND3 BABAM2 SOX6 PLA2G4C GORAB
